# CHD2

Organism: Homo sapiens
Source: miEAA, miRTarBase mature

microRNAs (4):
hsa-miR-218-5p, hsa-miR-378a-5p, hsa-miR-196b-5p, hsa-miR-450a-5p
